Organism: Homo sapiens
Source: miEAA, NPInter precursor

microRNAs (2):
- hsa-mir-1301
- hsa-mir-30c-1

microRNA set: BIRC5
